# methylene blue

Organism: Homo sapiens
Source: DSigDB
Evidence: PubChem bioassay activity

Targets (57):
- DRD3 (dopamine receptor D3)
- CASP9 (caspase 9): IC50_Mean 17.0 uM
- NR5A2 (nuclear receptor subfamily 5 group A member 2)
- MITF (melanocyte inducing transcription factor)
- HCRTR1 (hypocretin receptor 1)
- NCOA3 (nuclear receptor coactivator 3): EC50 3.056 uM
- UHRF1 (ubiquitin like with PHD and ring finger domains 1)
- AHR (aryl hydrocarbon receptor): Potency 1.1883 uM; AhR Potency (uM) 2.46377 uM; AhR Potency (uM) 7.69588 uM; Potency 8.6349 uM
- TNFRSF10B (TNF receptor superfamily member 10b)
- FEN1 (flap structure-specific endonuclease 1): Potency 17.7828 uM
- SENP8 (SUMO peptidase family member, NEDD8 specific)
- GSTO1 (glutathione S-transferase omega 1)
- NFE2L2 (NFE2 like bZIP transcription factor 2): Ratio Potency (uM) 0.0815189 uM; Ratio Potency (uM) 0.438094 uM; Potency 11.5821 uM
- GFER (growth factor, augmenter of liver regeneration)
- ATM (ATM serine/threonine kinase): Potency 11.2202 uM; Potency 11.6216 uM; Potency 14.6308 uM
- MLLT3 (MLLT3 super elongation complex subunit): AC50_uM 4.08 uM
- BAZ2B (bromodomain adjacent to zinc finger domain 2B): Potency 39.8107 uM
- MCL1 (MCL1 apoptosis regulator, BCL2 family member)
- SIX1 (SIX homeobox 1)
- ATAD5 (ATPase family AAA domain containing 5): Potency 0.7305 uM
- NCOA2 (nuclear receptor coactivator 2): EC50 0.742 uM
- PPARG (peroxisome proliferator activated receptor gamma): EC50 0.742 uM; EC50 0.958 uM; EC50 3.056 uM; Potency 43.6412 uM
- TSHR (thyroid stimulating hormone receptor): Potency 11.9955 uM
- TNFSF10 (TNF superfamily member 10)
- NR5A1 (nuclear receptor subfamily 5 group A member 1)
- MAPT (microtubule associated protein tau): Potency 1.2589 uM; Potency 15.8489 uM
- NCOA1 (nuclear receptor coactivator 1): EC50 0.958 uM
- CASP3 (caspase 3): IC50_Mean 17.0 uM
- GRK2 (G protein-coupled receptor kinase 2)
- THRB (thyroid hormone receptor beta): Potency 39.8107 uM; Potency 44.6684 uM
- NR1H4 (nuclear receptor subfamily 1 group H member 4): Potency 8.412 uM; Potency 21.8724 uM
- APAF1 (apoptotic peptidase activating factor 1): IC50_Mean 15.5 uM
- CASP6 (caspase 6): AC50_uM 1.6 uM
- MBD2 (methyl-CpG binding domain protein 2)
- AR (androgen receptor): AR Potency (uM) 2.25385 uM; Potency 2.9849 uM; Potency 4.3277 uM; Potency 4.3641 uM
- JAK2 (Janus kinase 2)
- NPSR1 (neuropeptide S receptor 1): Potency 1.5849 uM
- APLNR (apelin receptor)
- PTGER2 (prostaglandin E receptor 2)
- IDH1 (isocitrate dehydrogenase (NADP(+)) 1): Potency 7.3078 uM
- STAT1 (signal transducer and activator of transcription 1)
- TDP1 (tyrosyl-DNA phosphodiesterase 1): Potency 0.0073 uM; Potency 1.1582 uM; Potency 1.4963 uM; Potency 1.8837 uM
- NSD2 (nuclear receptor binding SET domain protein 2)
- BLM (BLM RecQ like helicase): Potency 31.6228 uM
- CYP19A1 (cytochrome P450 family 19 subfamily A member 1): Potency 3.7578 uM; Potency 6.1131 uM
- MDM2 (MDM2 proto-oncogene)
- POLB (DNA polymerase beta): Potency 25.1189 uM
- CFTR (CF transmembrane conductance regulator)
- RAD52 (RAD52 DNA repair protein): AC50_uM 0.936 uM
- HKDC1 (hexokinase domain containing 1)
- NCF1 (neutrophil cytosolic factor 1): Absolute IC50 0.39 uM
- PSIP1 (PC4 and SRSF1 interacting protein 1): IC50 1.958 uM
- SMAD3 (SMAD family member 3): Potency 10.0 uM
- RGS4 (regulator of G protein signaling 4)
- LARGE1 (LARGE xylosyl- and glucuronyltransferase 1)
- MDM4 (MDM4 regulator of p53)
- APP (amyloid beta precursor protein)
